# PRKACG (protein kinase cAMP-activated catalytic subunit gamma)

Organism: Homo sapiens
Source: KEA3, PIPs library
Content: binding partners predicted by PIPs

Interacting proteins (28):
- ABCA12 (ATP binding cassette subfamily A member 12)
- ABCA13 (ATP binding cassette subfamily A member 13)
- AQP1 (aquaporin 1 (Colton blood group))
- ARHGEF12 (Rho guanine nucleotide exchange factor 12)
- CETN2 (centrin 2)
- GNA12 (G protein subunit alpha 12)
- GRIA1 (glutamate ionotropic receptor AMPA type subunit 1)
- GRIA2 (glutamate ionotropic receptor AMPA type subunit 2)
- KALRN (kalirin RhoGEF kinase)
- KCNJ2 (potassium inwardly rectifying channel subfamily J member 2)
- KCNJ4 (potassium inwardly rectifying channel subfamily J member 4)
- KCNJ5 (potassium inwardly rectifying channel subfamily J member 5)
- KCNJ6 (potassium inwardly rectifying channel subfamily J member 6)
- NMT2 (N-myristoyltransferase 2)
- NOS2 (nitric oxide synthase 2)
- PDE4A (phosphodiesterase 4A)
- PLCB2 (phospholipase C beta 2)
- PRKAR2B (protein kinase cAMP-dependent type II regulatory subunit beta)
- RAF1 (Raf-1 proto-oncogene, serine/threonine kinase)
- RAP1B (RAP1B, member of RAS oncogene family)
- RAP2A (RAP2A, member of RAS oncogene family)
- RAPGEF6 (Rap guanine nucleotide exchange factor 6)
- RASA2 (RAS p21 protein activator 2)
- RELB (RELB proto-oncogene, NF-kB subunit)
- REM1 (RRAD and GEM like GTPase 1)
- RYR2 (ryanodine receptor 2)
- SLC2A1 (solute carrier family 2 member 1)
- STMN1 (stathmin 1)
